# angiotensin maturation

Organism: Homo sapiens
Source: Harmonizome dataset GO Biological Process Annotations 2023
Set type: biological process
Association: gene-biological process associations from curated gene annotations
Measurement: association by literature curation

The process leading to the attainment of the full functional capacity of angiotensin by conversion of renin substrate into mature angiotensin in the blood. (Gene Ontology, GO_0002003)

Genes (9):
ACE ACE2 ATP6AP2 CMA1 CPA3 CTSG CTSZ ENPEP REN

Link: http://amigo.geneontology.org/amigo/term/GO_0002003
